SRP-dependent cotranslational protein targeting to membrane, signal sequence recognition
Mus musculus, Gene Ontology annotations

The process in which SRP binds to the signal peptide in a nascent protein, causing protein elongation to pause, during cotranslational membrane targeting.

Identifier: GO:0006617
Synonyms: signal sequence recognition during SRP-dependent cotranslational protein targeting to membrane; SRP-dependent cotranslational membrane targeting, signal sequence recognition; SRP-dependent cotranslational protein-membrane targeting, signal sequence recognition
Parent terms: is a protein-containing complex assembly; part of SRP-dependent cotranslational protein targeting to membrane
Aspect: biological process
Evidence codes: IBA biological aspect of ancestor; IEA electronic annotation; NAS non-traceable author statement

Genes annotated directly (3):
- Srpra (signal recognition particle receptor alpha): involved in, NAS PMID:16439358
- Srp19 (signal recognition particle 19): involved in, IBA
- Srprb (signal recognition particle receptor, B subunit): involved in, NAS PMID:16439358

Genes annotated directly: involved in, IEA (16):
- Rn7s6 (7S RNA 6)
- Gm25687
- Gm24576 (predicted gene, 24576)
- Gm25574
- Gm25072
- Gm22649
- Gm22701
- Gm23153
- Gm24809
- Gm24514
- Gm26461
- Gm25735
- Gm22567
- Gm24105 (predicted gene, 24105)
- Gm24812
- Gm22876

Complexes and other annotated entities (1):
- Signal recognition particle receptor complex: involved in, NAS PMID:16439358
